Organism: Schizosaccharomyces pombe
Source: PomBase single-locus phenotype annotations

Genes whose perturbation gives this phenotype (2):
- tup11 (transcriptional corepressor Tup11): tup11delta (deletion, Enzyme assay data) PMID:20396879
- dak2 (dihydroxyacetone kinase Dak2): dak2delta (deletion, Enzyme assay data) PMID:20396879

Phenotype: normal glycerol dehydrogenase activity
A molecular function phenotype in which the observed rate of glycerol dehydrogenase activity is normal (i.e. indistinguishable from wild type).
Identifier: FYPO:0000792
Parent terms: is a normal catalytic activity
